Organism: Mus musculus
Source: Enrichr library Allen Brain Atlas
Set type: genes expressed above or below the brain average in a brain structure
Resource: http://www.brain-map.org/

Up-regulated or higher (301):
Osbpl11, Mctp1, Tmem69, Agbl3, Cdh17, Liph, Ddr2, Pdgfc, Ppara, Gtf2h3, Tcf3, Nipal3, Tmem240, Btg4, Tmem94, Ccl5, Papss1, Fcer1g, Mrm2, Figla, Igsf21, Hoxa6, Tmem40, Bbs1, Txndc17,
Snw1, Syde2, Zmynd15, Kcng2, Pla2g4c, Entpd8, Phf13, Pon3, Wif1, Taf6l, Ccn3, Slc45a2, Smpd1, Prss12, Foxm1, Sox11, ZNF729, Ehf, Htr7, Ltbp1, Cnih2, Hmox1, Polr1h, Krt17, Sec61b,
Sh2d6, Serpina11, Map2k2, Sag, Heatr1, Cd180, Apbb3, Sema4d, Dkk4, Inhbc, Tekt3, Gk2, Tmem63c, Matn2, Anks3, Usp51, Man2b2, Cdh16, Tmem245, Cxcl12, Slc1a4, Dhrs9, Bivm, Zbtb33, Tra2b,
Yy1, Usp37, Wnt5b, Tfr2, Or10w1, Ptpn1, Cdkn2a, Clec1a, Mapk3, Tmem121, STRA13, Endog, Sox17, Prr15l, Lgals12, Or1q1, Mrgprd, Piwil2, Gpr65, Taar6, Tulp3, Or52b2, Mmp21, Tfpi2, Rdh12,
Cox15, C9ORF43, Tbc1d8b, Pias3, Il5, Matcap1, Paox, Plekha3, Cdk5rap1, Cpsf4l, Slc40a1, Bmp3, Mycbp, Ppfibp1, Dyrk1a, Kcnd1, Serpina12, Nudt16, Cst6, Aqp8, Dedd, Tatdn3, Slc30a10, Vac14, Igf1,
Med11, Prpf3, Lipt1, Prf1, Tm4sf20, Kiss1, Nfatc2ip, Chmp6, LOC730159, Cbl, Fosl2, Mgat4c, Nhp2, Serpina5, Wdr25, SLCO1A2, Tmem175, Tmem87a, Gabpa, Eri1, Tex22, Gabrr1, Sec61a2, Clhc1, Ston2,
Selenov, Myot, Fzd10, Vps29, Gnpda2, Rab44, Rims4, Baiap2l2, Gtpbp4, Wnt3, Rapsn, Decr1, Cth, Ppp1r35, Hoxc9, Nup210l, Zfr, Npc1l1, A3galt2, Gadd45g, Nipsnap2, Fam3c, Hoxb4, Fscn2, Oxtr,
Tbx2, ZNF839, Ncapg2, Lyzl1, Tarbp2, Lrch4, Cxadr, Bcorl1, Mas1, Chrna2, Plpp7, Lrrc15, Prom1, Dpp4, Ddost, Cntn1, Cox19, Bace2, Dut, Ambp, Nectin1, Slc60a1, Gprc5a, Pcdhb5, C9ORF116,
Tafa4, Ftsj3, Ripk4, Ube2e3, Zfp786, Epha7, Igsf1, C14ORF180, Utp15, Uxt, Ndst3, Ntpcr, Gal3st2, Ap1m2, Adamts13, Fbxo48, Srsf9, Hes1, Tnn, Pkp4, Tbk1, Azin1, Iqck, Gdpd4, OR7C1,
Pemt, Camp, Aldh3a1, Nsun3, Cd274, Slc7a7, Aipl1, Iqch, Marchf7, Crabp1, Ormdl1, Golga4, Kcnk9, Ydjc, Gatc, Dnajb9, Dntt, Thra, Dicer1, Prdx2, Ifngr2, Tdrd6, Tff3, S100g, Tfap2e,
Lrrc25, Pcsk5, Mcph1, Fam120c, Nubpl, Gjb4, Klhl21, Ipo5, Ptprt, Guf1, Ets2, Mbip, Gng4, Akna, Dpys, Hspa13, Cyb561d1, Rab22a, Ccnyl1, Cd68, Plekha2, Vamp2, Syt17, Fbln2, Kank1,
Helt, Gdf15, Mtx2, Aanat, Vcl, Rnf183, Magohb, Ftmt, Ing5, Cdh13, Tslp, Unc93a, Asb7, Ifit1, Clec4a2, Ptgs1, Calcrl, Sirpb1a, Gabrr2, Rbm45, Psma8, Casp4, Metap1, Dlx4, Tent5b,
Foxj2

Down-regulated or lower (300):
Pgm3 Ninl Zfp609 Aebp1 Prkd1 Med31 Taf13 Tnni2 Yipf2 Cad Gsto2 F2r Klb Dsn1 Pdcd1lg2 Prrx1 Iqcg Guca2a Frrs1 Bcl2l14 Il33 Slc4a2 Cbln1 Arrdc1 Pparg
Crot Itgae St8sia6 Mtrr Pkib Col1a1 Sntn Gldn Map3k10 Kcnj10 Spef2 Tmem160 Tex101 Zic4 Poglut1 Slc3a1 Ptprcap Atp7a Crabp2 Ephx3 Zcchc4 Cyp2r1 Tat Atp13a4 Actl9
Col11a1 Csrp3 Cfap251 Nfkbib Lat Wdr64 Csrp2 Ip6k3 Slc6a9 Mtss1 Mtfr1 Chst3 Tekt4 Trim29 Ldlr Slc22a5 Mos Dio1 Hscb Rbpms2 Clic6 Arrdc2 Cdkn2d Dynlt5 Slc16a6
Fntb Lax1 Krt8 Ddx60 Gfra4 Phospho2 Kank2 Ube2i Prr15 Cfl2 Rcan3 Cog8 Sstr5 Fmn1 Zfp92 Mblac2 Fshb Tmem126b C19ORF18 Washc4 Cdh22 Prss36 Mrps24 Morn2 Rbp1
Hspb8 Bmp15 Gpatch2 Il12rb1 Izumo3 Slc17a3 Gpam Pno1 Agmat Cables1 Pla2g4b Fcgbp Sowahd Fbn1 Ccdc54 Scx G0s2 Krt16 Or52d1 Sfxn4 Nudt12 Lamb2 Ggt1 Stard9 Adap2
Isoc1 Spag6 Ccdc137 Cox16 Hpn KIAA1751 Kprp Tmprss4 Trim28 Kif6 Nhs Ube2d2a Zfp512 Asb2 Eef2kmt Csrp1 Exosc3 Nexn C17ORF50 Tmem154 Ltbp3 Ms4a5 Lsm6 Znhit6 Cdyl
Recql4 Spg7 C12ORF66 Grk1 Sdr9c7 Htra2 Cfap57 G3bp1 Ush1c Ak8 Slco4a1 Plekha4 Orc3 Cubn Gpld1 Il6st Hmx3 Iqub Fkbp7 Sgo1 Numa1 Gckr Pnpla7 Oplah Ampd2
Sox21 C1ORF177 Alkbh2 Itgb4 C11ORF74 Cdx4 Spink5 Adamts14 Rhbdf2 Tnni1 ZNF606 Zdhhc20 Lox Rhod Slc7a10 Emb Aspg Sdsl Hcrtr1 Nkapl Scn9a Zcwpw2 Col15a1 Igfals Afp
C6ORF211 Dydc1 Guca1a Rabl2 Hes6 Mcc Pi15 Efcab9 Prss33 Timp4 Mmp8 Med6 Als2cl Ncr1 Ephb4 Timm17b Adpgk Greb1 C16ORF93 Csad Nxt2 Plekha8 As3mt Fbn2 Tgif1
Etfrf1 Gck C1ORF194 Mlxipl Mrgprf Chrac1 Gbp7 Gpx6 Ucp3 Elovl1 P4ha3 Vsig8 Nfkbie Gp2 Rgs10 Ccdc68 Gbp4 Cdkn2aip Fnta Wdfy4 Ubac1 Septin6 Angptl1 Fam89b Impg1
Prr5l Cited1 Elovl5 Aspa ZNF566 Or13d1 C2cd3 Map3k6 Adgrg3 Cd46 Adipor2 Col22a1 Ttc34 Prodh2 Stat1 Cytl1 Rspo4 Dpy19l2 Slc25a45 Ift122 Nsmaf Nxn TAS2R41 Epha8 Tmem167
Hmg20b Ube2l6 Slc39a8 Mob3a Plpp2 Rbms3 Prox2 Tktl2 Pla2g10 TAS2R4 Ciao3 Btd Mtus1 Slc41a3 Tmem150b Arhgap9 Hmgcll1 Slc41a2 Dtx3l Stard10 Ccdc63 Gtf2a1l Fzd9 Mcm4 Cep152

Gene list: Dorsal peduncular area, layer 2/3
